Organism: Homo sapiens
Source: Enrichr
Each entry lists genes read from a pathway figure of a published paper.

CETP, ABCA1, PON1, LOX, APOA1, ABCG1, LCAT, LDLR (PMC7646705 F1)
APC, CAT, LRP6, LRP5, MET, TSC2, TSC1 (PMC4736967 F1)
SOX4, SFRP2, SOX2, APC, SOX9, DKK1 (PMC7280066 F1)
LCK, CD4, APC, IRF4, PLCG1, VAV1, ITK, LAT (PMC7524833 F1)
SLC38A2, PYCR1, ALDH18A1, EIF2A, ATF4 (PMC7243120 F1)
TF, APC, TRF, TNF, TFPI, PARL (PMC7537941 F2)
ACLY, FABP5, CPT2, FASN, CD36, CIC, LPA, LDLR (PMC7604390 F1)
RNF43, APC, NOTUM, LGR5, LGR4 (PMC7697568 F1)
TGFB1, SP1, CCL12, CCL2, MTOR, FOXO3 (PMC7520283 F1)
TGFB1, SMAD3, NOTCH1, NOTCH2, SHH, SMO (PMC6668978 F10)
SMAD3, SMAD2, SMAD4, MYC, SMAD7, SMAD6 (PMC7360684 F2)
SMAD3, SMAD2, JUN, APC, SMAD4, TGFA, GRB2, MTOR (PMC7441421 F2)
RHEB, STRADA, BDNF, PLP2, NF1, PTEN (PMC7102936 F5)
GSK3B, APC, CAT, LRP6, LRP5 (PMC7644826 F2)
CASP9, CASP7, BAX, CASP3, MTOR (PMC6678287 F6)
CBS, CAT, PSAT1, TST, SQOR, GSS, PHGDH, PSPH (PMC8066821 F2)
IRF3, PLP2, PTEN, CXCL1, PDK1, CHD1 (PMC7283470 F1)
BAX, CDK1, MDM2, AURKB, CDC25C (PMC6409969 F7)
UGCG, ST8SIA1, B3GALT4, B4GALNT1, ST3GAL1, ST6GALNAC6 (PMC5527897 F5)
POR, HP, ATM, PTEN, MTOR, OASL, ATR, MDM2 (PMC6063970 F4)
ATF2, IRS1, IGF1, ELK1, IGF1R (PMC7783759 F7)
CAT, XIAP, CASP3, TNF, TRAF2 (PMC5352397 F5)
ACHE, INSR, CAT, ADIPOR1, F3, ADIPOR2, CYP2E1 (PMC6976991 F4)
BMP4, SMAD5, SMAD1, EBF1, CCN5 (PMC7719100 F2)
LDHA, APC, PDHX, LRP6, LRP5, HIF1A (PMC7041777 F3)
CTSB, SMAD3, SMAD2, PRSS2, TGFBI, TMPRSS15 (PMC7734336 F7)
GSK3B, IRS1, BAD, ERBB2, ULK1, SGK1, MDM2 (PMC7350257 F2)
ACE2, IFNE, STAT1, STAT2, TYK2, JAK1, JAK2 (PMC7695578 F7)
CASP8, IL6, BCL2, BAX, CASP3 (PMC7288973 F8)
LATS2, BRD4, CDK9, LATS1, TAFAZZIN, MST1 (PMC7830227 F2)
EGF, TIRAP, LTA, TGFA, TRAF2, NGF, NLK (PMC7356105 F2)
IL1A, IL6, CCL7, NLRP3, TFPI (PMC8112476 F1)
ATG16L1, WIPI1, ATG10, WIPI2, ATG7, ATG5, ATG12 (PMC7280868 F1)
IDH2, FAS, PTEN, HIF1A, CS (PMC7592369 F4)
HAS2, HAND2, MSX1, SOX9, TWIST1, SNAI1, HNRNPAB (PMC5523860 F7)
CYP26A1, RBP4, RDH10, CRABP2, ALDH1A2, LRAT, STRA6, DHRS3 (PMC6462535 F6)
TLR2, MYD88, STAT3, TRAF6, TIRAP, HMGB1, TLR4, JAK2 (PMC7370155 F2)
CXCL10, STAT1, STAT3, MX2, CGAS, ISG15 (PMC7927067 F9)
HGF, PI3, MET, GRB2, EGFR, IGF1R (PMC8020248 F2)
ATIC, GARS1, ADSL, GMPS, GART (PMC3122316 F1)

Collection: PFOCR Pathways 2023
